Set: peptidyl-prolyl cis-trans isomerase activity (GO:0003755)
Species: Caenorhabditis elegans
Database: WormEnrichr library GO Molecular Function AutoRIF Predicted zscore
Set type: genes predicted for the term from their co-expression with genes already linked to it

Genes (200):
K05C4.2, W10G11.19, spds-1, mans-2, ras-2, tald-1, rol-6, rps-11, mrps-22, rps-3, ubq-2, inx-16, Y43F8C.13, adsl-1, pan-1, phy-2, alh-6, mrps-18B, spp-23, mlt-8, T19B10.2, acox-1.4, cpz-2, rpl-27, pgrn-1,
dbd-2, fkb-5, cisd-3.2, T09B4.8, dhcr-24, mrpl-4, nuo-6, alh-3, daf-31, rps-14, gcsh-2, acox-1.2, alp-1, lbp-6, mppa-1, Y54G9A.7, rpl-22, K03B8.6, lon-3, F46G11.2, mrps-18C, rpl-35, rps-2, calu-1, gta-1,
T08G2.2, dpy-9, gst-26, dpy-8, taco-1, mrpl-12, R119.3, K09E2.3, anmt-2, rpl-23, spl-1, dpy-2, gsnl-1, tba-4, T06G6.6, dpm-1, mrps-15, let-268, ndus-8, acn-1, mpst-7, txdc-12.1, rps-17, Y54E10A.17, rps-19,
dpy-18, rps-10, cpg-9, ndab-1, haf-4, F32D1.11, eelo-2, rpl-17, cuti-1, mua-6, gly-5, W04E12.7, rpl-6, col-110, F49C5.11, manf-1, K09G1.1, nas-37, let-754, daf-22, col-46, T03D8.6, rpl-21, nduv-2, asg-2,
C45E5.1, dpy-11, F09B12.3, rpl-27A, rpsa-1, apy-1, dap-3, oatr-1, acdh-9, F40A3.3, mpc-1, F57H12.6, ech-5, Y53G8AR.8, gly-8, cyn-1, cgr-1, dhs-28, fce-1, cpr-5, vha-11, mrps-27, rpl-15, H42K12.3, C01F1.5,
mrpl-38, rpl-36A, grd-1, ZK1307.1, acs-5, rps-6, atn-1, rps-9, Y54F10AM.8, dhs-3, slc-36.2, srf-3, ech-7, rps-7, gas-1, cht-4, rml-4, R07E3.1, rpl-19, haf-9, rpl-3, rps-15, mrps-12, etfb-1, Y46G5A.29,
gcst-1, C52D10.3, sqt-2, nfs-1, rpl-26, mua-3, spin-1, rps-18, F58G6.7, aagr-4, ddp-1, atad-3, alkb-1, dpyd-1, C05C8.7, dpy-5, col-128, cdkr-3, rpl-14, T08B1.1, Y116A8C.27, inx-15, pgm-2, dct-18, test-1,
fkb-3, rml-5, col-149, rplp-2.1, rps-24, rps-23, oct-2, col-79, mtss-1, rpl-32, lpd-5, Y43F4A.1, rps-5, rps-27A, F09E5.3, bli-2, lon-8, T06A4.3, C44C1.1, T04B8.5, cyn-3, K02E11.10, C14H10.3, sqt-1, rpl-24
